Gene set: PROM1High Progenitor cell:Large Intestine
Species: Homo sapiens
Database: Enrichr library CellMarker Augmented 2021
Set type: marker genes of a cell type
Resource: http://biocc.hrbmu.edu.cn/CellMarker/

Genes (96):
- RND3 (Rho family GTPase 3)
- IFT22 (intraflagellar transport 22)
- FKBP14 (FKBP prolyl isomerase 14)
- P4HA3 (prolyl 4-hydroxylase subunit alpha 3)
- EML1 (EMAP like 1)
- FERMT2 (FERM domain containing kindlin 2)
- IFT81 (intraflagellar transport 81)
- TNC (tenascin C)
- HAS2 (hyaluronan synthase 2)
- GPR176 (G protein-coupled receptor 176)
- SUSD5 (sushi domain containing 5)
- MYO10 (myosin X)
- RASAL2 (RAS protein activator like 2)
- DCBLD2 (discoidin, CUB and LCCL domain containing 2)
- MOK (MOK protein kinase)
- SLC16A2 (solute carrier family 16 member 2)
- RBMS3 (RNA binding motif single stranded interacting protein 3)
- PAPPA (pappalysin 1)
- ADAMTS12 (ADAM metallopeptidase with thrombospondin type 1 motif 12)
- WWTR1 (WW domain containing transcription regulator 1)
- PPP2R3A (protein phosphatase 2 regulatory subunit B''alpha)
- PTPRG (protein tyrosine phosphatase receptor type G)
- P4HA2 (prolyl 4-hydroxylase subunit alpha 2)
- PPFIBP1 (PPFIB scaffold protein 1)
- ALDH7A1 (aldehyde dehydrogenase 7 family member A1)
- PHLDB1 (pleckstrin homology like domain family B member 1)
- CCDC80 (coiled-coil domain containing 80)
- CLMP (CXADR like cell adhesion molecule)
- LRP12 (LDL receptor related protein 12)
- NAV2 (neuron navigator 2)
- PSG5 (pregnancy specific beta-1-glycoprotein 5)
- ZBTB8A (zinc finger and BTB domain containing 8A)
- ADAMTSL1 (ADAMTS like 1)
- FBLIM1 (filamin binding LIM protein 1)
- COL12A1 (collagen type XII alpha 1 chain)
- TTC8 (tetratricopeptide repeat domain 8)
- FN1 (fibronectin 1)
- LOXL2 (lysyl oxidase like 2)
- RAI14 (retinoic acid induced 14)
- GXYLT2 (glucoside xylosyltransferase 2)
- AXL (AXL receptor tyrosine kinase)
- RAB3B (RAB3B, member RAS oncogene family)
- ENAH (ENAH actin regulator)
- RPSAP52 (ribosomal protein SA pseudogene 52)
- NGF (nerve growth factor)
- LARP6 (La ribonucleoprotein 6, translational regulator)
- NAV1 (neuron navigator 1)
- RPGRIP1L (RPGRIP1 like)
- PYGO1 (pygopus family PHD finger 1)
- FBN1 (fibrillin 1)
- LAMB1 (laminin subunit beta 1)
- FMN2 (formin 2)
- ZFHX4 (zinc finger homeobox 4)
- ROR1 (ROR family WNT receptor 1)
- CCBE1 (collagen and calcium binding EGF domains 1)
- FLRT2 (fibronectin leucine rich transmembrane protein 2)
- CHST3 (carbohydrate sulfotransferase 3)
- DOCK7 (dedicator of cytokinesis 7)
- PTPN14 (protein tyrosine phosphatase non-receptor type 14)
- FBXL2 (F-box and leucine rich repeat protein 2)
- KIAA1549L (KIAA1549 like)
- GPR161 (G protein-coupled receptor 161)
- VGLL3 (vestigial like family member 3)
- APBB2 (amyloid beta precursor protein binding family B member 2)
- DZIP1 (DAZ interacting zinc finger protein 1)
- UGGT2 (UDP-glucose glycoprotein glucosyltransferase 2)
- ARHGEF10 (Rho guanine nucleotide exchange factor 10)
- GJC1 (gap junction protein gamma 1)
- GPX8 (glutathione peroxidase 8 (putative))
- ARMC9 (armadillo repeat containing 9)
- CTTNBP2NL (CTTNBP2 N-terminal like)
- BICC1 (BicC family RNA binding protein 1)
- FARP1 (FERM, ARH/RhoGEF and pleckstrin domain protein 1)
- ABL2 (ABL proto-oncogene 2, non-receptor tyrosine kinase)
- BMPER (BMP binding endothelial regulator)
- NAV3 (neuron navigator 3)
- COL8A1 (collagen type VIII alpha 1 chain)
- ARSJ (arylsulfatase family member J)
- DSEL (dermatan sulfate epimerase like)
- SLIT2 (slit guidance ligand 2)
- FGF5 (fibroblast growth factor 5)
- SRGAP1 (SLIT-ROBO Rho GTPase activating protein 1)
- ANTXR1 (ANTXR cell adhesion molecule 1)
- MCFD2 (multiple coagulation factor deficiency 2, ER cargo receptor complex subunit)
- TENM3 (teneurin transmembrane protein 3)
- FGF2 (fibroblast growth factor 2)
- CALU (calumenin)
- PARVA (parvin alpha)
- APCDD1L (APC down-regulated 1 like)
- BDNF (brain derived neurotrophic factor)
- LRRC49 (leucine rich repeat containing 49)
- RASSF8 (Ras association domain family member 8)
- AMOTL2 (angiomotin like 2)
- MAP1B (microtubule associated protein 1B)
- FRMD6 (FERM domain containing 6)
- TRPC4 (transient receptor potential cation channel subfamily C member 4)
